# Adenocarcinoma, Mucinous

Organism: Homo sapiens
Source: Harmonizome dataset HuGE Navigator Gene-Phenotype Associations
Set type: phenotype
Association: gene-phenotype associations by automated GWAS curation
Measurement: genetic association by text-mining

Genes (71):
ABCB1, AKT1, ANKLE1, APC, BABAM1, BRAF, BRCA1, BRCA2, CCND1, CDKN2A, CTNNB1, CYP17A1, CYP19A1, CYP1A1, DICER1, DNMT3A, EGF, EGFR, EPHB2, ERBB2, ERCC1, FGFR2, FGFR4, GNAS, GSTP1,
HLA-C, IDH1, IGF1, IL6, JAK3, KIR2DL1, KIR2DL2, KIR2DL3, KIR2DL4, KIR2DL5A, KIR2DL5B, KIR2DP1, KIR2DS1, KIR2DS2, KIR2DS3, KIR2DS4, KIR2DS5, KIR3DL1, KIR3DL2, KIR3DL3, KIR3DP1, KIR3DS1, KLK10, KLK3, KRAS,
L1CAM, MET, MLH1, MSH2, MUC1, MUC16, PHLPP2, PIK3CA, POLB, PPP2R1A, PSCA, RB1, RNF43, SMAD4, STK11, TP53, TRIM46, TRRAP, UGT1A1, VEGFA, XRCC1
